Gene list: PMC10022194-12957 2022 2836 MOESM1 ESM.xlsx-down-regulated-Unnamed 1
Species: Homo sapiens
Database: Enrichr library Rummagene signatures
Study: PMC10022194
Set type: gene sets mined from supplementary tables of open-access papers
Resource: https://rummagene.com/

Labelled down (29):
CELF6, COL15A1, KCTD6, SASH1, ENPEP, GALNT15, HOXB3, MACF1, MAP1LC3A, EEIG1, BGN, COL12A1, PLPP4, DDX17, SPRY4, ST14, MSANTD2, ACTA2, MYL9, WFDC2, MT2A, MT1X, EDN1, COL16A1, CDH11,
LHFPL6, SATB1, TNS2, NFAT5
